Relations of Homo sapiens RTP3 in MSigDB transcription factor motif sets, through Pathway Commons

RTP3 has its expression controlled by ESRRA; HNF4A; LEF1; NR2F2; PITX2; PPARA; PPARG.